Organism: Rattus norvegicus
Source: Alliance of Genome Resources disease annotations
Evidence codes: IEA electronic annotation

Associated genes (1):
- Kir3dl1 (killer cell immunoglobulin like receptor, three Ig domains and long cytoplasmic tail 1): implicated via orthology, IEA based on KIR3DS1 (Hsa)

Disease: polyomavirus-associated nephropathy
A viral infectious disease has material basis in BK polyomavirus (Betapolyomavirus hominis).
Identifier: DOID:0040086
Synonyms: PVAN
Parent terms: is a kidney disease; is a viral infectious disease
